Gene set: Nucleoside diphosphate kinase
Species: Homo sapiens
Database: Harmonizome dataset InterPro Predicted Protein Domain Annotations
Link: https://www.ebi.ac.uk/interpro/entry/IPR001564
Set type: protein domain
Association: protein-protein domain associations by sequence similarity to domain signatures
Measurement: association by computational motif search

Genes (10):
- NME9 (NME/NM23 family member 9)
- NME8 (NME/NM23 family member 8)
- NME4 (NME/NM23 nucleoside diphosphate kinase 4)
- NME2 (NME/NM23 nucleoside diphosphate kinase 2)
- RP2 (RP2 activator of ARL3 GTPase)
- NME5 (NME/NM23 family member 5)
- NME7 (NME/NM23 family member 7)
- NME6 (NME/NM23 nucleoside diphosphate kinase 6)
- NME1 (NME/NM23 nucleoside diphosphate kinase 1)
- NME3 (NME/NM23 nucleoside diphosphate kinase 3)
